Relations of Homo sapiens SNORD76 in curated interaction databases, through Pathway Commons

SNORD76 interacts with RIGI (BioGRID) [PMID 32513696]; RNA18S5 (IntAct) [PMID 27184079]; RNA28S5 (IntAct) [PMID 27184079]; SHMT2 (BioGRID) [PMID 22658674]; TNIP2 (BioGRID) [PMID 27609421].